Organism: Homo sapiens
Source: Enrichr library Orphanet Augmented 2021
Set type: genes associated with a disease
Resource: http://www.orphadata.org/

Genes (103):
ACTC1 ADAMTS15 ADRA2C AFP AJUBA AMHR2 ANKRD1 APOA1 ART5 BAMBI BCAR1 CCN1 CD276 CDH2 CDK16 CITED2 CLDN6 COL2A1 COL4A2 COL4A6 CPZ DPP3P2 EFNA2 EPHA2 EPHB4
F10 FBXO17 FGF18 FKBP10 FLNC FZD2 FZD7 FZD8 GATA4 GATA5 GATA6 GDF6 GLI2 GPC6 GPX8 HAND1 HAND2 HCN4 IGF2 IGF2BP1 INHA JPH2 KAZALD1 KIF7 KRT18
LAPTM4B LRRN4 MDK MFAP2 MIR1915HG MMP15 MYH6 MYL3 MYL7 MYOCD NECTIN2 NKX2-5 NKX2-6 NME4 NPPB NR2F6 NRTN OBSL1 P3H4 PABPC4L PACSIN3 PITX2 PKDCC POGLUT2 PPIC
PRDX4 PRTG RBM24 RBPMS2 SAMD11 SBK2 SCARF2 SERPINH1 SHB SIX5 SMAD6 SMO SMTNL2 STC2 SYDE1 SYPL2 TBX2 TBX20 TBX3 TEAD2 TEAD3 TEAD4 TM6SF2 TNFRSF12A TNNI3
TPM1 TRABD2B TRIM55

Gene list: NON RARE IN EUROPE: Ventricular septal defect ORPHA:1480
